GO term: immature B cell differentiation
Species: Macaca mulatta
Database: Gene Ontology annotations
Description: The process in which a precursor cell type acquires the specialized features of an immature B cell.
Identifier: GO:0002327
Synonyms: immature B lymphocyte differentiation; immature B-cell differentiation; immature B-lymphocyte differentiation
Parent terms: is a B cell differentiation
Child terms with annotated genes: pre-B cell differentiation (5); transitional stage B cell differentiation (1)
Aspect: biological process
Evidence codes: IEA electronic annotation; ISS sequence or structural similarity

Genes annotated directly (1):
- FNIP1 (folliculin interacting protein 1): involved in, ISS

Genes annotated directly: involved in, IEA (4):
IRF2BP2, KIT, LOC719262, SPI1

Further genes annotated to more specific terms (6):
- ATP11C (ATPase phospholipid transporting 11C)
- TRAF3IP2 (TRAF3 interacting protein 2)
- RAG1 (recombination activating 1)
- RAG2 (recombination activating 2)
- LRRC8A (leucine rich repeat containing 8 VRAC subunit A)
- ATM (ATM serine/threonine kinase)
